Organism: Rattus norvegicus
Source: miEAA, miRWalk Diseases mature

microRNAs (1):
rno-miR-1-3p

microRNA set: Death Sudden Cardiac
